# positive regulation of myofibroblast contraction

Organism: Mus musculus
Source: Gene Ontology annotations
Aspect: biological process
Evidence codes: ISO sequence orthology

Any process that activates or increases the frequency, rate or extent of myofibroblast contraction.

Genes annotated directly (2):
- Ptger3 (prostaglandin E receptor 3 (subtype EP3)): involved in, ISO
- Zeb2 (zinc finger E-box binding homeobox 2): involved in, ISO

Identifier: GO:1904330
Synonyms: positive regulation of MF contraction; positive regulation of MFB contraction; up regulation of MF contraction; up regulation of MFB contraction; up regulation of myofibroblast contraction; up-regulation of MF contraction
Parent terms: is a positive regulation of actin filament-based movement; is a regulation of myofibroblast contraction
Regulates: positively regulates myofibroblast contraction
